T cell mediated immunity
Gallus gallus, Gene Ontology annotations

Any process involved in the carrying out of an immune response by a T cell.

Identifier: GO:0002456
Synonyms: T lymphocyte mediated immunity; T-cell mediated immunity; T-lymphocyte mediated immunity
Parent terms: is a lymphocyte mediated immunity; is a adaptive immune response based on somatic recombination of immune receptors built from immunoglobulin superfamily domains
Child terms with annotated genes: T cell mediated cytotoxicity (5); T cell antigen processing and presentation (1)
Aspect: biological process
Evidence codes: IBA biological aspect of ancestor; IEA electronic annotation; ISS sequence or structural similarity

Genes annotated directly (3):
- NFKBIZ (NFKB inhibitor zeta): involved in, IEA
- MYO1G (myosin IG): involved in, IEA; ISS
- JAG1 (jagged canonical Notch ligand 1): involved in, IEA

Genes annotated directly: involved in, IBA (27):
- A0A8V0YTA4
- A0A8V0YZ20
- A0A8V0YZA1
- A0A8V0YZN7
- A0A8V0YZP4
- A0A8V0YZS7
- A0A8V0YZX2
- A0A8V0YZX3
- A0A8V0Z0H2
- A0A8V0Z0Z1
- A0A8V0Z212
- A0A8V0Z6S0
- A0A8V0Z7M0
- CD8A (CD8A molecule)
- LOC100857817 (T-cell surface glycoprotein CD8 alpha chain-like)
- LOC107049158 (T-cell surface glycoprotein CD8 alpha chain-like)
- LOC107049168 (T-cell surface glycoprotein CD8 alpha chain-like)
- LOC107053306 (T-cell surface glycoprotein CD8 alpha chain-like)
- LOC107053324 (T-cell surface glycoprotein CD8 alpha chain-like)
- LOC121106473 (T-cell surface glycoprotein CD8 alpha chain-like)
- LOC121106480 (T-cell surface glycoprotein CD8 alpha chain-like)
- LOC121110775 (T-cell surface glycoprotein CD8 alpha chain-like)
- LOC121110778 (T-cell surface glycoprotein CD8 alpha chain-like)
- LOC121113232 (T-cell surface glycoprotein CD8 alpha chain-like)
- LOC121113234 (T-cell surface glycoprotein CD8 alpha chain-like)
- LOC124416945 (T-cell surface glycoprotein CD8 alpha chain-like)
- LOC124417056 (T-cell surface glycoprotein CD8 alpha chain-like)

Further genes annotated to more specific terms (6):
- EMP2 (epithelial membrane protein 2)
- CTSH (cathepsin H)
- STX11 (syntaxin 11)
- PRF1 (perforin 1)
- CTSC (cathepsin C)
- RFTN1 (raftlin, lipid raft linker 1)
